# optic cup

Organism: Danio rerio
Source: Alliance of Genome Resources curated wild-type expression
Aspect: zebrafish anatomy

Multi-tissue structure that is comprised of neural and non-neural epithelial layers which will form the retina and retinal pigmented epithelium of the mature eye.

Genes expressed here (260):
- aars1: (Pharyngula:Prim-5, RNA in situ) PMID:34872004
- adamts16: (Pharyngula:Prim-5, RNA in situ) PMID:29625437
- adarb1a: (Pharyngula:Prim-5, RNA in situ) PMID:24818983
- adcyap1a: (Pharyngula:Prim-5, RNA in situ) PMID:12483690
- afap1l2: (Pharyngula:Prim-5, RNA in situ) PMID:30521666
- ahctf1: (Pharyngula:Prim-5, RNA in situ) PMID:19073184
- ahi1: (Pharyngula:Prim-5, RNA in situ) PMID:21959375
- aimp1a: (Pharyngula:Prim-5, RNA in situ) PMID:34872004
- aimp2: (Pharyngula:Prim-5, RNA in situ) PMID:34872004
- aldh1a2: (Pharyngula:Prim-5, RNA in situ) PMID:17236135; (Pharyngula:Prim-5, RNA in situ) PMID:31034836; 5 more
- aldh1a3: (Pharyngula:Prim-5, RNA in situ) PMID:19545559; (Pharyngula:Prim-5, RNA in situ) PMID:24457098; 2 more
- anln: (Pharyngula:Prim-5, RNA in situ) PMID:25655700
- arl6ip1: (Pharyngula:Prim-5, RNA in situ) PMID:19097054
- ascl1a: (Segmentation:20-25 somites, RNA in situ) PMID:7813774
- aspm: (Pharyngula:Prim-5, RNA in situ) PMID:24153002
- atoh7: (Pharyngula:Prim-5, RNA in situ) PMID:23111152; (Pharyngula:Prim-5, RNA in situ) PMID:26893342; 7 more
- atoh8: (Pharyngula:Prim-5, RNA in situ) PMID:20532172; (Segmentation:26+ somites, RNA in situ) PMID:34120256
- bambia: (Pharyngula:Prim-5, RNA in situ) PMID:19545559; (Pharyngula:Prim-5, RNA in situ) PMID:24457098
- bcl2l1: (Pharyngula:Prim-5, RNA in situ) PMID:22537491
- bdnf: (Pharyngula:Prim-5, RNA in situ) PMID:11600319; (Pharyngula:Prim-5, immunohistochemistry) PMID:11600319
- bmp2b: (Pharyngula:Prim-5, RNA in situ) PMID:19004855; (Pharyngula:Prim-5, RNA in situ) PMID:24457098
- bmp4: (Pharyngula:Prim-5, RNA in situ) PMID:24457098; (Pharyngula:Prim-5, RNA in situ) PMID:19004855; 2 more
- bmp7b: (Pharyngula:Prim-5, RNA in situ) PMID:18602348
- bnip1a: (Pharyngula:Prim-5, RNA in situ) PMID:23725763
- bnip1b: (Pharyngula:Prim-5, RNA in situ) PMID:23725763
- bnip3lb: (Pharyngula:Prim-5, RNA in situ) PMID:21792176
- cabin1: (Pharyngula:Prim-5, RNA in situ) PMID:20652955
- cars1: (Pharyngula:Prim-5, RNA in situ) PMID:34872004
- ccdc57: (Pharyngula:Prim-5, RNA in situ) PMID:36669737
- ccnd1: (Pharyngula:Prim-5, RNA in situ) PMID:22269635; (Pharyngula:Prim-5, RNA in situ) PMID:31134197; 1 more
- ccng1: (Pharyngula:Prim-5, RNA in situ) PMID:19158429
- cdon: (Pharyngula:Prim-5, RNA in situ) PMID:25001599; (Segmentation:20-25 somites, RNA in situ) PMID:25001599
- cebpz: (Pharyngula:Prim-5, RNA in situ) PMID:23684812
- cerkl: (Pharyngula:Prim-5, RNA in situ) PMID:23671706
- chac1: (Pharyngula:Prim-5, RNA in situ) PMID:31189567
- chd7: (Pharyngula:Prim-5, immunohistochemistry) PMID:36343670
- chpf2: (Pharyngula:Prim-5, RNA in situ) PMID:23703795
- crebbpa: (Pharyngula:Prim-5, RNA in situ) PMID:26260685
- crx: (Pharyngula:Prim-5, RT-PCR) PMID:26893342; (Pharyngula:Prim-5, RNA in situ) PMID:23068565
- csad: (Pharyngula:Prim-5, RNA in situ) PMID:22907836
- cxcr4b: (Pharyngula:Prim-5, RNA in situ) PMID:21031556
- cyp1b1: (Pharyngula:Prim-5, RNA in situ) PMID:29522511
- cyp26c1: (Pharyngula:Prim-5, RNA in situ) PMID:23165295
- dars1: (Pharyngula:Prim-5, RNA in situ) PMID:34872004
- dct: (Pharyngula:Prim-5, RNA in situ) PMID:23139843
- dhfr: (Pharyngula:Prim-5, RNA in situ) PMID:22480165
- dlc: (Pharyngula:Prim-5, RNA in situ) PMID:9425132
- dnmt1: (Pharyngula:Prim-5, RNA in situ) PMID:23684812
- dnmt3bb.1: (Pharyngula:Prim-5, RNA in situ) PMID:23684812; (Pharyngula:Prim-5, RNA in situ) PMID:24509247
- efna3b: (Pharyngula:Prim-5, RNA in situ) PMID:23068565
- efna5a: (Segmentation:20-25 somites, RNA in situ) PMID:19823566; (Pharyngula:Prim-5, RNA in situ) PMID:20809932; 1 more
- efnb2a: (Pharyngula:Prim-5, RNA in situ) PMID:19545559; (Pharyngula:Prim-5, RNA in situ) PMID:20809932; 1 more
- eif4e2: (Pharyngula:Prim-5, RNA in situ) PMID:30902983
- elmo1: (Pharyngula:Prim-5, RNA in situ) PMID:20466982
- emilin1a: (Pharyngula:Prim-5, RNA in situ) PMID:18095348
- enc3: (Pharyngula:Prim-5, RNA in situ); (Pharyngula:Prim-5, RNA in situ) PMID:23201577
- epb41l3a: (Pharyngula:Prim-5, RNA in situ) PMID:30286167
- epb41l3b: (Pharyngula:Prim-5, RNA in situ) PMID:30286167
- epha3: (Pharyngula:Prim-5, RNA in situ) PMID:20809932
- epha4b: (Segmentation:20-25 somites, RNA in situ) PMID:19823566; (Pharyngula:Prim-5, RNA in situ) PMID:23068565; 3 more
- epha7: (Pharyngula:Prim-5, RNA in situ) PMID:8806819
- ephb2a: (Pharyngula:Prim-5, RNA in situ) PMID:20809932; (Pharyngula:Prim-5, RNA in situ) PMID:19545559
- ephb3a: (Pharyngula:Prim-5, RNA in situ) PMID:19545559; (Pharyngula:Prim-5, RNA in situ) PMID:24457098
- eprs1: (Pharyngula:Prim-5, RNA in situ) PMID:34872004
- farsa: (Pharyngula:Prim-5, RNA in situ) PMID:34872004
- fbl: (Pharyngula:Prim-5, RNA in situ) PMID:29477341
- fgf8a (fibroblast growth factor 8a): (Segmentation:20-25 somites, RNA in situ) PMID:9609821; (Pharyngula:Prim-5, RNA in situ) PMID:9609821
- fgfr1b (fibroblast growth factor receptor 1b): (Segmentation:20-25 somites, RNA in situ) PMID:19733072; (Pharyngula:Prim-5, RNA in situ) PMID:23850987
- fmnl1a: (Pharyngula:Prim-5, RNA in situ) PMID:23072729
- fmnl1b: (Pharyngula:Prim-5, RNA in situ) PMID:23072729
- fmnl2a: (Pharyngula:Prim-5, RNA in situ) PMID:23072729
- fmnl2b: (Pharyngula:Prim-5, RNA in situ) PMID:23072729
- foxd1: (Pharyngula:Prim-5, RNA in situ) PMID:33811086; (Segmentation:20-25 somites, RNA in situ) PMID:19823566; 3 more
- foxd7: (Pharyngula:Prim-5, RNA in situ) PMID:31917260
- foxg1a: (Pharyngula:Prim-5, RNA in situ) PMID:24457098; (Pharyngula:Prim-5, RNA in situ) PMID:23068565; 5 more
- fsta (follistatin a): (Pharyngula:Prim-5, RNA in situ) PMID:33925390; (Segmentation:26+ somites, RNA in situ) PMID:33925390; 1 more
- fzd5: (Pharyngula:Prim-5, RNA in situ) PMID:40401611
- galnt17: (Pharyngula:Prim-5, RNA in situ) PMID:25026003
- galnt18a: (Pharyngula:Prim-5, RNA in situ) PMID:25026003
- gars1: (Pharyngula:Prim-5, RNA in situ) PMID:34872004; (Pharyngula:Prim-5, RNA in situ) PMID:27008886
- gdf6a (growth differentiation factor 6a): (Pharyngula:Prim-5, RNA in situ) PMID:17236135; (Pharyngula:Prim-5, RNA in situ) PMID:19004855; 3 more
- gpr22a (G protein-coupled receptor 22a): (Pharyngula:Prim-5, RNA in situ) PMID:25335082
- grapa: (Pharyngula:Prim-5, RNA in situ); (Segmentation:26+ somites, RNA in situ); 1 more
- grem2b (gremlin 2, DAN family BMP antagonist b): (Pharyngula:Prim-5, RNA in situ) PMID:16921498
- grna: (Pharyngula:Prim-5, immunohistochemistry) PMID:20946666; (Pharyngula:Prim-5, RNA in situ) PMID:20946666
- hars: (Pharyngula:Prim-5, RNA in situ) PMID:31134197
- hells: (Pharyngula:Prim-5, RNA in situ)
- her13: (Pharyngula:Prim-5, RNA in situ)
- hes4: (Pharyngula:Prim-5, RNA in situ) PMID:32647335
- hey1: (Pharyngula:Prim-5, RNA in situ) PMID:20836130
- hmx1: (Pharyngula:Prim-5, RNA in situ) PMID:24945320; (Pharyngula:Prim-5, RNA in situ) PMID:23068565
- hmx4: (Pharyngula:Prim-5, RNA in situ) PMID:23684812; (Pharyngula:Prim-5, RNA in situ) PMID:17236135
- iars1 (isoleucyl-tRNA synthetase 1): (Pharyngula:Prim-5, RNA in situ) PMID:34872004
- id:ibd3148: (Pharyngula:Prim-5, RNA in situ)
- inaa: (Pharyngula:Prim-5, immunohistochemistry) PMID:27159642
- insm1a (INSM transcriptional repressor 1a): (Pharyngula:Prim-5, RNA in situ) PMID:23747542
- irx1a: (Pharyngula:Prim-5, RNA in situ) PMID:21046643
- kcna1b: (Pharyngula:Prim-5, RNA in situ) PMID:34558132
- kcnj10b: (Pharyngula:Prim-5, RNA in situ) PMID:34558132
- kcnj15: (Pharyngula:Prim-5, RNA in situ) PMID:34558132
- kcnj8: (Pharyngula:Prim-5, RNA in situ) PMID:34558132
- kita: (Segmentation:26+ somites, RNA in situ) PMID:10393121
- klf4: (Pharyngula:Prim-5, RNA in situ) PMID:21687630
- klf8: (Pharyngula:Prim-5, RNA in situ) PMID:25528982
- lhx2b: (Pharyngula:Prim-5, RNA in situ) PMID:16226737
- linc-tbx2b: (Pharyngula:Prim-5, RNA in situ) PMID:22196729
- llph: (Segmentation:20-25 somites, RNA in situ); (Segmentation:26+ somites, RNA in situ); 1 more
- lpin1a: (Pharyngula:Prim-5, RNA in situ) PMID:33456573
- ly6pge: (Pharyngula:Prim-5, RNA in situ) PMID:29196253
- lypd6: (Pharyngula:Prim-5, RNA in situ) PMID:23987510
- mab21l1: (Pharyngula:Prim-5, RNA in situ) PMID:21360786
- mab21l2: (Segmentation:20-25 somites, RNA in situ) PMID:11677058; (Pharyngula:Prim-5, RNA in situ) PMID:21360786; 1 more
- mak: (Pharyngula:Prim-5, RNA in situ) PMID:38813692
- mars1: (Pharyngula:Prim-5, RNA in situ) PMID:34872004
- mat1a: (Pharyngula:Prim-5, RNA in situ) PMID:22480165
- mat2aa: (Pharyngula:Prim-5, RNA in situ) PMID:22480165
- mat2ab: (Pharyngula:Prim-5, RNA in situ) PMID:22480165
- mat2al: (Pharyngula:Prim-5, RNA in situ) PMID:22480165
- mat2b: (Pharyngula:Prim-5, RNA in situ) PMID:22480165
- mctp1a: (Pharyngula:Prim-5, RNA in situ) PMID:32001375
- mctp1b: (Pharyngula:Prim-5, RNA in situ) PMID:32001375
- mctp2a: (Pharyngula:Prim-5, RNA in situ) PMID:32001375
- mctp2b: (Pharyngula:Prim-5, RNA in situ) PMID:32001375
- meis1b: (Pharyngula:Prim-5, RNA in situ) PMID:23559552; (Pharyngula:Prim-5, RNA in situ) PMID:11684652; 1 more
- mir9-2: (Pharyngula:Prim-5, RNA in situ) PMID:26673698
- mitfa: (Segmentation:20-25 somites, RNA in situ) PMID:23139843
- mitfb: (Segmentation:20-25 somites, RNA in situ) PMID:23139843
- mmp14a: (Pharyngula:Prim-5, RNA in situ) PMID:23326364
- mmp2: (Pharyngula:Prim-5, RNA in situ) PMID:23326364
- msx3: (Segmentation:20-25 somites, RNA in situ) PMID:8565830
- mthfd1a: (Pharyngula:Prim-5, RNA in situ) PMID:22480165
- mthfd1b: (Pharyngula:Prim-5, RNA in situ) PMID:22480165
- mthfd1l: (Pharyngula:Prim-5, RNA in situ) PMID:22480165
- mthfd2 (methylenetetrahydrofolate dehydrogenase (NADP+ dependent) 2, methenyltetrahydrofolate cyclohydrolase): (Pharyngula:Prim-5, RNA in situ) PMID:22480165
- mthfd2l: (Pharyngula:Prim-5, RNA in situ) PMID:22480165
- mthfr: (Pharyngula:Prim-5, RNA in situ) PMID:22480165
- mtr: (Pharyngula:Prim-5, RNA in situ) PMID:22480165
- myca: (Pharyngula:Prim-5, RNA in situ) PMID:23684812; (Pharyngula:Prim-5, RNA in situ) PMID:29522173
- mych (myelocytomatosis oncogene homolog): (Pharyngula:Prim-5, RNA in situ) PMID:23684812
- mycn: (Pharyngula:Prim-5, RNA in situ) PMID:23684812
- naa10: (Pharyngula:Prim-5, RNA in situ) PMID:26251455
- nars1: (Pharyngula:Prim-5, RNA in situ) PMID:34872004
- ncapd2: (Pharyngula:Prim-5, RNA in situ) PMID:19586528
- ncapg: (Pharyngula:Prim-5, RNA in situ) PMID:19586528
- ncaph: (Pharyngula:Prim-5, RNA in situ) PMID:19586528
- ndrg2: (Pharyngula:Prim-5, RNA in situ) PMID:34665878
- nectin1a: (Pharyngula:Prim-5, RNA in situ) PMID:19097185
- nedd1 (NEDD1 gamma-tubulin ring complex targeting factor): (Pharyngula:Prim-5, RNA in situ) PMID:20150915
- nf2b (NF2, moesin-ezrin-radixin like (MERLIN) tumor suppressor b): (Pharyngula:Prim-5, RNA in situ) PMID:39415595
- noc4l: (Pharyngula:Prim-5, RNA in situ) PMID:23684812
- nphp3 (nephronophthisis 3): (Pharyngula:Prim-5, RNA in situ) PMID:35946311
- nr2f1a: (Pharyngula:Prim-5, RNA in situ) PMID:38263801; (Pharyngula:Prim-5, RNA in situ) PMID:22836912
- nr2f1b: (Pharyngula:Prim-5, RNA in situ) PMID:38263801
- nr2f2: (Pharyngula:Prim-5, RNA in situ) PMID:38263801
- nr2f5: (Pharyngula:Prim-5, RT-PCR) PMID:26893342
- nrf1: (Pharyngula:Prim-5, RNA in situ) PMID:9778497
- ntn1a: (Pharyngula:Prim-5, RNA in situ) PMID:10207138
- ofcc1: (Pharyngula:Prim-5, RNA in situ) PMID:25963169; (Segmentation:20-25 somites, RNA in situ) PMID:25963169
- ogg1: (Pharyngula:Prim-5, RNA in situ) PMID:24075420
- olfm1a (olfactomedin 1a): (Pharyngula:Prim-5, RNA in situ) PMID:17681890
- olfm1b: (Pharyngula:Prim-5, RNA in situ) PMID:17681890
- olfm2a: (Segmentation:26+ somites, RNA in situ) PMID:18037275; (Pharyngula:Prim-5, RNA in situ) PMID:18037275
- otx1: (Pharyngula:Prim-5, RNA in situ) PMID:23714367; (Pharyngula:Prim-5, RNA in situ) PMID:7893604
- otx2b: (Pharyngula:Prim-5, RNA in situ) PMID:25999792
- pals1a: (Pharyngula:Prim-5, immunohistochemistry) PMID:19759292
- pax2a: (Segmentation:20-25 somites, RNA in situ) PMID:21490578; (Segmentation:20-25 somites, RNA in situ) PMID:19528322; 12 more
- pax6a: (Segmentation:20-25 somites, RNA in situ) PMID:19528322; (Segmentation:20-25 somites, RNA in situ) PMID:19855021; 8 more
- pax6b: (Pharyngula:Prim-5, RNA in situ) PMID:25692557; (Pharyngula:Prim-5, RNA in situ) PMID:23684812; 4 more
- pax8: (Segmentation:20-25 somites, RNA in situ) PMID:9671580; (Pharyngula:Prim-5, RNA in situ) PMID:9671580
- pcdh17: (Pharyngula:Prim-5, RNA in situ) PMID:19616130
- pcdh19: (Pharyngula:Prim-5, RNA in situ) PMID:19757381
- pcna: (Pharyngula:Prim-5, RNA in situ) PMID:19586528
- pdgfra: (Segmentation:20-25 somites, RNA in situ) PMID:28167492
- pds5b: (Pharyngula:Prim-5, RNA in situ) PMID:19723591
- phf21ab: (Pharyngula:Prim-5, RNA in situ) PMID:22770980
- prkacab: (Pharyngula:Prim-5, RNA in situ) PMID:30468770
- prkacba: (Pharyngula:Prim-5, RNA in situ) PMID:30468770
- prr12a: (Pharyngula:Prim-5, RNA in situ) PMID:38674426
- pth2ra: (Pharyngula:Prim-5, RNA in situ) PMID:21880859
- ptpro: (Segmentation:26+ somites, RNA in situ) PMID:23361036
- pwp2h: (Pharyngula:Prim-5, RNA in situ) PMID:23408911
- qars1: (Pharyngula:Prim-5, RNA in situ) PMID:34872004
- rab11fip4a: (Segmentation:5-9 somites, RNA in situ) PMID:16457799; (Segmentation:26+ somites, RNA in situ) PMID:16457799; 4 more
- rab18a: (Pharyngula:Prim-5, RNA in situ) PMID:21473985
- rab18b (RAB18B, member RAS oncogene family): (Pharyngula:Prim-5, RNA in situ) PMID:21473985
- rad21a: (Pharyngula:Prim-5, RNA in situ) PMID:19723591
- ran: (Pharyngula:Prim-5, RNA in situ) PMID:26864484
- rars1: (Pharyngula:Prim-5, RNA in situ) PMID:34872004
- rnf11b: (Segmentation:26+ somites, RNA in situ) PMID:22609198
- rnf41: (Pharyngula:Prim-5, RNA in situ) PMID:21596016
- robo4: (Pharyngula:Prim-5, RNA in situ) PMID:17708418
- rorab: (Pharyngula:Prim-5, RNA in situ) PMID:17685489; (Pharyngula:Prim-5, RNA in situ) PMID:29192226
- rpgra: (Pharyngula:Prim-5, RNA in situ) PMID:19955120
- rpgrb: (Pharyngula:Prim-5, RNA in situ) PMID:19955120
- rx1: (Pharyngula:Prim-5, RNA in situ) PMID:22927092; (Pharyngula:Prim-5, RNA in situ) PMID:19279291; 3 more
- rxfp3.3b: (Pharyngula:Prim-5, RNA in situ) PMID:25384467
- sars1: (Pharyngula:Prim-5, RNA in situ) PMID:34872004
- sbf1: (Pharyngula:Prim-5, RNA in situ) PMID:40066109
- scube1: (Pharyngula:Prim-5, RNA in situ) PMID:22609552
- scube3: (Pharyngula:Prim-5, RNA in situ) PMID:22609552
- sema3ab: (Segmentation:20-25 somites, RNA in situ) PMID:33925390
- seta: (Pharyngula:Prim-5, RNA in situ) PMID:27754889
- setb: (Pharyngula:Prim-5, RNA in situ) PMID:27754889
- sfrp1a: (Pharyngula:Prim-5, RNA in situ) PMID:24457098
- sfrp2 (secreted frizzled-related protein 2): (Pharyngula:Prim-5, RNA in situ) PMID:24457098
- sfrp5: (Pharyngula:Prim-5, RNA in situ) PMID:24457098
- six3b: (Pharyngula:Prim-5, RNA in situ) PMID:19855021
- slbp: (Pharyngula:Prim-5, RNA in situ) PMID:30695021
- slc16a2: (Pharyngula:Prim-5, RNA in situ) PMID:24877564
- slc25a32a: (Pharyngula:Prim-5, RNA in situ) PMID:22480165
- slc25a32b: (Pharyngula:Prim-5, RNA in situ) PMID:22480165
- slc25a38a: (Pharyngula:Prim-5, RNA in situ) PMID:26821380
- slc38a9 (solute carrier family 38 member 9): (Pharyngula:Prim-5, RNA in situ) PMID:35457018
- slc39a7: (Pharyngula:Prim-5, RNA in situ) PMID:22912764
- slc4a4a: (Pharyngula:Prim-5, RNA in situ) PMID:19625604
- smad7: (Segmentation:20-25 somites, RNA in situ) PMID:12112463
- smc1al (structural maintenance of chromosomes 1A, like): (Pharyngula:Prim-5, RNA in situ) PMID:19723591
- smc2: (Pharyngula:Prim-5, RNA in situ) PMID:19723591
- smc3: (Pharyngula:Prim-5, RNA in situ) PMID:19723591
- smc4: (Pharyngula:Prim-5, RNA in situ) PMID:19723591
- smoc1: (Pharyngula:Prim-5, RNA in situ) PMID:21194680
- smoc2: (Segmentation:20-25 somites, RNA in situ) PMID:25044883; (Pharyngula:Prim-5, RNA in situ) PMID:23559552
- socs1a: (Pharyngula:Prim-5, RNA in situ) PMID:21421851
- sox11a: (Segmentation:20-25 somites, RNA in situ) PMID:10741422
- sox11b: (Pharyngula:Prim-5, RNA in situ) PMID:25010521
- stil: (Pharyngula:Prim-5, RNA in situ) PMID:24153002
- supt5h: (Pharyngula:Prim-5, immunohistochemistry) PMID:18978947
- tars1: (Pharyngula:Prim-5, RNA in situ) PMID:30902983
- tbx2b: (Segmentation:26+ somites, RNA in situ) PMID:10331981; (Pharyngula:Prim-5, RNA in situ) PMID:36127363; 1 more
- tbx5a: (Segmentation:20-25 somites, RNA in situ) PMID:10821756; (Pharyngula:Prim-5, RNA in situ) PMID:24457098; 7 more
- tcf12: (Pharyngula:Prim-5, RNA in situ) PMID:31188878; (Segmentation:20-25 somites, RNA in situ) PMID:31188878
- tcf7: (Pharyngula:Prim-5, RNA in situ) PMID:18065431
- tecpr2: (Pharyngula:Prim-5, RNA in situ) PMID:41298403
- tenm3: (Pharyngula:Prim-5, RNA in situ) PMID:30914911
- tenm4 (teneurin transmembrane protein 4): (Pharyngula:Prim-5, RNA in situ) PMID:30914911
- tgfb2: (Segmentation:26+ somites, RNA in situ) PMID:32555736
- thraa: (Pharyngula:Prim-5, RNA in situ) PMID:24877564
- tnksb: (Pharyngula:Prim-5, RNA in situ) PMID:26169937
- trmt1: (Pharyngula:Prim-5, RNA in situ) PMID:23684812
- trmt61a (tRNA methyltransferase 61A): (Pharyngula:Prim-5, RNA in situ); (Segmentation:26+ somites, RNA in situ); 1 more
- tubgcp3: (Pharyngula:Prim-5, RNA in situ) PMID:31178691
- txndc12: (Pharyngula:Prim-5, RNA in situ) PMID:30359749
- tyms: (Pharyngula:Prim-5, RNA in situ) PMID:22480165
- unc5b: (Pharyngula:Prim-5, RNA in situ) PMID:20525357; (Pharyngula:Prim-5, RNA in situ) PMID:19765300; 2 more
- vax1 (ventral anterior homeobox 1): (Pharyngula:Prim-5, RNA in situ) PMID:19171890; (Segmentation:20-25 somites, RNA in situ) PMID:19528322; 1 more
- vax2: (Pharyngula:Prim-5, RNA in situ) PMID:19545559; (Pharyngula:Prim-5, RNA in situ) PMID:33811086; 10 more
- vps11: (Pharyngula:Prim-5, RNA in situ) PMID:21330665
- vsx1: (Pharyngula:Prim-5, RNA in situ) PMID:37227126
- vsx2: (Pharyngula:Prim-5, RNA in situ) PMID:37227126; (Pharyngula:Prim-5, RNA in situ) PMID:19344499; 2 more
- wars1: (Pharyngula:Prim-5, RNA in situ) PMID:34872004
- wnt2: (Pharyngula:Prim-5, RNA in situ) PMID:26713625; (Pharyngula:Prim-5, RNA in situ) PMID:24457098
- wnt8b: (Pharyngula:Prim-5, RNA in situ) PMID:24457098
- yars1: (Pharyngula:Prim-5, RNA in situ) PMID:34872004
- ywhabb: (Pharyngula:Prim-5, RNA in situ) PMID:17127101
- zbtb18: (Pharyngula:Prim-5, RNA in situ)
- znf503: (Pharyngula:Prim-5, RNA in situ) PMID:19171890
- znf622: (Pharyngula:Prim-5, RNA in situ) PMID:23684812
- znf644a: (Pharyngula:Prim-5, RT-PCR) PMID:27546533
- znf644b: (Pharyngula:Prim-5, RT-PCR) PMID:27546533
- znf703: (Pharyngula:Prim-5, RNA in situ) PMID:36576487; (Pharyngula:Prim-5, RNA in situ) PMID:19171890

Further genes annotated to more specific terms (133):
dlb, smarca4a, spry1, zgc:172136, fstl1b, col4a1, aph1b, cobl, uhrf1, onecut1, gins3, nr2e3, igf2r, id2a, dhrs3a, tjp1a, tln1, eaf1, blm, plxna1a, lamc3, slc45a2, crk, trpm1a, pitx3,
fadd, crabp2b, tyr, cad, ptena, nid1b, eno2, crabp2a, unc45a, fgfr1a, sox2, eaf2, hdac1, fgf3, lama4, elovl4b, dctn1a, tfec, recql5, atp6ap1b, slco1d1, mycla, pmela, ntmt1, lmo4b,
isl1a, brd2a, mmrn2a, fabp3, foxn4, tbx4, slc24a5, cacnb4a, csnk1db, tyrp1b, col4a2, melk, pnp4a, plxna1b, xrcc6, prdm4, dact1, grin2da, tead3a, cryaba, nid2a, nr2e1, mt2, notch1a, fgfr3,
ptmaa, rab38a, csnk1g2a, sema6a, prkacaa, fabp4a, hes1, fgf19, mycb, xrcc5, foxl1, adamts10, zc3h12b, clstn1, spra, irx4a, fabp4b, hs6st1a, pacsin1b, pou4f4, myclb, qdpra, fgfr4, cdc42ep2, m6pr,
crb2a, grin1a, nid1a, psenen, zic2a, bhlhe40, plxna4, foxp1b, her4.1, hspg2, grin2db, neurod1, cnbpa, sox18, utp23, creb1a, msx1a, st3gal4, lama1, rho, lamb1a, siah1, slc6a6b, lamc1, pdss1,
atp6v0d1, siah2l, pmelb, mpped2, rdh10a, pdzrn3b, hs6st3b, m17

Identifier: ZFA:0001202
Synonyms: eye cup
Parent terms: is a anatomical entity; is a multi-tissue structure; part of immature eye
Child terms with annotated genes: presumptive retinal pigmented epithelium (30); presumptive neural retina (139); optic fissure (28)
